Organism: Homo sapiens
Source: Enrichr library Rare Diseases GeneRIF Gene Lists
Set type: genes associated with a disease
Resource: https://www.ncbi.nlm.nih.gov/gene/about-generif

Genes (13):
BTNL2 IFNL3 HLA-C APOE IL17A FLG CCL3 KIR2DS1 HLA-DPB1 CAMP HLA-B NOD2 FOXP3

Gene set: Guttate psoriasis
